Factor: MAPK1 (mitogen-activated protein kinase 1)
Species: Homo sapiens
Database: ChIP-Atlas target genes
Method: ChIP-seq peaks within 1 kb of the transcription start site, averaged over public experiments; at most 1,000 genes are listed

Genes ranked by mean peak score (378):
MTRNR2L2, MTRNR2L8, RGPD2, RGPD1, WDR74, COX16, PEX3, ADAT2, MRPL44, EIF3F, MED23, RBBP5, MTBP, MRPL13, PIGL, NSA2, GFM2, CCAR2, KRR1, SUPT7L, SLC4A1AP, WDR11, MRPL16, RPS7, MNAT1,
KLHL20, ALG10B, ALKBH3, COPS7B, SF3A3, MSS51, AP3S2, NDUFS3, KBTBD4, NME1-NME2, NME1, MRPS31, EIF1AD, BANF1, TSLIG3B, PIH1D2, NKAPD1, STX16, TUT1, TACO1, ZNF408, ARHGAP1, NUF2, USPL1, HMGB1,
TBC1D19, AQR, MITD1, SUGCT, MPLKIP, BMS1, YIPF2, TIMM29, HNRNPA1L2, GTF3C5, NDUFB3, HYCC2, SMG7, CDK5RAP1, SEC16B, CGGBP1, C3orf38, VPS50, SMG8, HEPACAM2, INTS12, GSTCD, IFT56, NUP107, GTF3C3,
MRPL21, IGHMBP2, SNRPB2, HUS1, AAR2, USP30, PPIP5K2, GIN1, IPO4, C10orf88, SLC33A1, RFXANK, BORCS8, MTIF2, UBE3B, WDR36, ITGB3BP, EFCAB7, SIRT4, WDPCP, MDH1, VPS13B, SREK1IP1, PSD, METTL9,
CWC27, FRA10AC1, TVP23B, TNPO3, SSBP1, SEC22B, ISY1-RAB43, ISY1, WDR24, ZBTB45, MKRN3, VPS25, PSMF1, ANAPC5, PUS10, PEX13, DMAP1, NMNAT1, LZIC, ZMPSTE24, GOLGA3, SNRPB, LSM5, LSG1, MRPS18C,
HELQ, SELENOH, MTMR9, GALK2, COPS2, TMEM242, MPHOSPH10, MCEE, BRF2, CSTPP1, NDUFS7, NDUFAF1, PLEKHM3, TRIP4, TATDN3, NSL1, H4C15, H4C14, ZDHHC6, VTI1A, GTF2H2C_2, GTF2H2C, FLOT1, SF3B6, FAM228B,
MTOR, JUNB, TOR1AIP1, RTTN, WDR83OS, WDR83, ZNF165, UQCC6, RAD51AP1, FERRY3, POLR2J3, NUP54, ALG10, CHCHD2, ATG14, COPS4, THAP10, LRRC49, IFTAP, DNAJC24, DCDC1, STX18, RHOB, RBM28, GTF2H2,
OR51T1, TSEN15, NOP16, HIGD2A, RUVBL1, FAM227B, DTWD1, RNF6, DSTYK, GTPBP3, REXO4, DRG2, PRRG2, NOSIP, NDUFAF5, ESF1, DPY19L4, PSMC2, WASHC2A, PALB2, DCTN5, RAD54L2, TDP2, KCTD5, ACOT13,
TYW1, SBDS, ZNF791, ZNF490, NDUFA12, C17orf75, ZNF461, SYTL2, ZNF32, SLC39A3, MRPL3, COMMD2, CCNC, EPM2A, INTS5, WDR75, DCAF10, CWF19L1, MLEC, AURKAIP1, TRUB2, COQ4, WASHC2C, TMEM101, NUDCD3,
MRPL39, POLR3F, DZANK1, UQCC1, RTEL1, TRMT5, SLC38A6, INO80B, DCP1A, NDUFC2-KCTD14, NDUFC2, MED18, PSMD1, TRMO, SPNS1, NOL12, ZAR1L, BRCA2, FLCN, MIX23, MAGOHB, ZNF668, TTC1, SF3B5, MRPL40,
HIRA, ZC3HC1, ZNF684, MRPL48, POLR3B, C20orf141, MTF2, H4C3, MTRF1, PPP1R21, SCAND1, NVL, LMAN2, ZBTB11, HEATR5A, TIMM23, ZCCHC9, STARD3NL, PTCD3, POLR1A, AMPD3, SASS6, RPS4Y1, RBM22, NOL8,
HPS5, GTF2H1, CENPP, OPA1, ABHD2, NGDN, GRPEL2, UBE4A, PPWD1, NBPF1, CENPK, TSSC4, TMEM222, PPIH, MTERF1, ZNF302, RPS15A, FNTB, ARHGAP5, UTP25, GOLPH3L, GOLGB1, H1-2, EED, GTF2H4,
TIMM9, PRKCSH, KIAA0586, ODAD3, ACBD6, H4C12, ZSCAN30, STRAP, S100A6, ORC4, MSANTD4, MBD5, FAM111A, UQCRB, RGR, UQCRC2, SHPRH, THBS4, PEX2, MTX3, MTMR2, H4C5, VIRMA, NHLRC2, DCLRE1A,
SCN7A, RBM48, PEX1, ZNF562, TSG101, CRNKL1, CFAP61, CSNK1A1, CCZ1B, H4C8, TFAM, POLR1F, TSLIG2, ZNF491, C12orf57, MRPL1, COA1, CDK8, CCDC97, ERCC1, DCTN1, CCDC59, H3C3, CEP162, TMCO1,
H3C2, SFR1, VPS45, BET1, IRAK1BP1, DUSP5, CXCL8, CCND1, CCL2, SP7, FOS, CDH1, HMOX1, RAB7A, EPCAM, RAB7B, MMP13, MMP1, IL10, WNT5A, IRF9, IL5, IL33, IL1B, GADD45B,
CSF3, COL10A1, CIITA
